Organism: Homo sapiens
Source: Harmonizome dataset TargetScan Predicted Conserved microRNA Targets
Set type: microRNA
Association: target gene-microRNA associations predicted using conserved miRNA seed sequences
Measurement: association by computational motif search

Genes (313):
TRIM33, RTL5, KDM5C, SSH1, SLC6A6, INHBB, RPE, STAG3L4, PTPN1, TSTD3P, KRIT1, CSNK1G3, SUGP2, VSX2, SOCS6, PCDHA9, PCDHA8, PCDHA5, TOR3A, PCDHA10, PCDHA11, PCDHA4, PCDHA13, PCDHA7, PCDHA6,
PCDHA2, PCDHA3, PCDHA1, PCDHA12, LHX9, PCDHAC2, SHB, PCDHAC1, ERH, PPFIA4, E2F1, IRF2BPL, CCDC71L, NPNT, PCGF3, SPCS2, AKAP1, WDR82, PTPRG, BCL7A, THRA, DUSP10, PTBP2, ARL4A, BLCAP,
ZBTB18, VAMP7, TOB2, PRR7, SLC26A2, FXR2, MICAL3, SLC39A10, AHNAK, SSX2IP, ITPR1, CRY2, KCNC1, BMPR2, GIGYF1, PAM, TMEM245, TXLNA, RABEP1, CLTB, TIPE3, WAPL, RBM39, SRGAP3, TMEM178B,
SOX17, CDKN2D, ATXN1, ZC3H10, ZFHX4, WNT3, H3-3B, CAPZB, NDUFAF3, SOCS7, DPYSL3, PLAA, CRMP1, CUL2, DLGAP4, ARHGEF10L, BAHCC1, OPCML, FAM219A, IGDCC3, RABGAP1, CPA4, ZDHHC5, ZZZ3, HSPA5,
CHRDL1, KCNS2, VANGL2, GRB2, USF2, PGAP1, OLA1, RBPMS, SMAD2, PDS5A, ARK2C, ADAMTS4, CELF6, GABRB2, DCX, NHS, SIN3A, BRWD3, WIPF2, PHB1, LBH, PRKCA, NAA15, PDE4DIP, RIMBP2,
LMO2, ALKBH5, TNRC6B, CSRNP3, GRIK2, MYCL, LHFPL3, SNRK, PRUNE2, PDE10A, RNF214, DENND5B, ZYG11B, LRAT, CDC73, TBC1D9, ERI3, UBR3, TSHZ2, RAI1, CHD5, SEC63, SPEN, RGMB, TRERF1,
ZER1, TCF7L1, SYNGAP1, RNF216, CASZ1, FOXI2, FBXO45, PRR30, RAB1A, SP4, SLC8A1, CSNK2A1, RNF139, GAS7, UNC45B, CNTN3, TENT4B, NAV3, STAMBP, DAPK1, TP53INP2, FAXC, UQCC1, NOG, PDE4D,
PHF21A, KDELR2, HOXC10, LLGL1, BAIAP3, ERC2, MTUS2, NLGN2, MAPRE1, PDE3A, CPEB4, PTPRJ, PHAF1, POU2F1, ANKRD17, TMEM79, SMARCAD1, TBX5, NSG1, KCMF1, DPYSL2, VAPA, PTPN9, PCGF2, PAPPA,
ADCY9, ANKRD52, MON2, KMT2D, SH3GL2, PCSK2, AGAP3, SLF2, IKZF2, SSR1, EDA, ABCA12, SGCD, WNT1, PRDM11, GRIPAP1, FOXK1, TARDBP, UNK, WDR77, KCNC4, GNB4, ARL8A, PRR12, CEP350,
PMEPA1, DYRK2, FBN1, USP9X, SERBP1, HNRNPA2B1, EFR3B, ZBTB39, MED14, IPO5, CBX3, TTC7A, KLF12, KCTD11, FAM120A, MYLK, ITGB3, CBX1, ATP6V1C1, LMX1A, CACNA1B, CCDC85A, CASK, APBA2, CTNND1,
EYA3, C1orf216, MGAT3, GALNT17, L1CAM, KHNYN, PDE5A, MATR3, ADAM9, CHST15, DCUN1D3, MEGF10, HOXA3, NCOA1, ZC3H7B, CNOT6L, PRPF40A, ZFX, PPARGC1B, ULK2, TLN2, SLC23A2, ZXDC, DOK6, TMEM201,
PPP2R2C, PEA15, SRGAP1, DPYSL5, THRB, PRDM16, ESRRG, SYNRG, ZCCHC24, KPNA4, PALM2AKAP2, LARP4B, PHIP, NUMBL, NOS1AP, ADRA2B, JDP2, DNAJC5, ZNRF1, RAB6B, HIPK1, INO80D, RBM33, GATAD2A, PAX2,
B4GALT5, N4BP3, BCL11B, PLCXD3, SLC5A3, MCF2L, MTSS2, BMF, ONECUT2, FOXN3, ARHGAP35, SP1, AKT2

Set: hsa-miR-362-3p
Link: http://www.targetscan.org/cgi-bin/targetscan/vert_70/targetscan.cgi?mirg=hsa-miR-362-3p
